# regulation of skeletal muscle adaptation

Organism: Homo sapiens
Source: Gene Ontology annotations
Aspect: biological process
Evidence codes: TAS traceable author statement

Any process in which skeletal muscle adapts, with consequent modifications to structural and/or functional phenotypes, in response to a stimulus. Stimuli include contractile activity, loading conditions, substrate supply, and environmental factors. These adaptive events occur in both muscle fibers and associated structures (motoneurons and capillaries), and they involve alterations in regulatory mechanisms, contractile properties and metabolic capacities.

Genes annotated directly (2):
- CAMK2B (calcium/calmodulin dependent protein kinase II beta): involved in, TAS PMID:15294044
- CAMK2G (calcium/calmodulin dependent protein kinase II gamma): involved in, TAS PMID:15294044

Further genes annotated to more specific terms (5):
- ACTN3 (actinin alpha 3)
- MYMK (myomaker, myoblast fusion factor)
- MIR499A (microRNA 499a)
- IGFBP5 (insulin like growth factor binding protein 5)
- MIR208B (microRNA 208b)

Identifier: GO:0014733
Parent terms: is a regulation of muscle adaptation
Regulates: regulates skeletal muscle adaptation
Child terms with annotated genes: transition between fast and slow fiber (3); regulation of skeletal muscle hypertrophy (2)
